Gene list: erythrocyte differentiation
Species: Homo sapiens
Database: Harmonizome dataset GO Biological Process Annotations 2025
Description: The process in which a myeloid precursor cell acquires specializes features of an erythrocyte. (Gene Ontology, GO_0030218)
Link: http://amigo.geneontology.org/amigo/term/GO:0030218
Set type: biological process
Association: gene-biological process associations from curated gene annotations
Measurement: association by literature curation

Genes (49):
ATP5IF1 ALAS1 SLC25A5 HCLS1 LYN EPX DMTN HIPK2 CEBPG SH2B3 ZFPM1 MPIG6B TAL1 CDK5RAP3 VEGFA KMT2E INHA SLC25A38 UFL1 JAK2 HSPA9 CASP3 GATA1 ACIN1 PTPN2
DYRK3 NCKAP1L KIT FLVCR1 TSPO2 KLF1 MBD4 TGFBR3 ABCB10 INHBA AHSP IKZF1 MFHAS1 ID2 RPS19 MYB UBA5 CDIN1 SLC1A5 RPS14 LYAR ALAS2 RACGAP1 HSCB
